Organism: Macaca mulatta
Source: Gene Ontology annotations
Aspect: biological process
Evidence codes: IEA electronic annotation

Genes annotated directly (3):
- FAIM2 (Fas apoptotic inhibitory molecule 2): involved in, IEA
- MDK (midkine): involved in, IEA
- TTBK2 (tau tubulin kinase 2): involved in, IEA

Further genes annotated to more specific terms (5):
- KIF14 (kinesin family member 14)
- OPHN1 (oligophrenin 1)
- CBLN1 (cerebellin 1 precursor)
- PROX1 (prospero homeobox 1)
- GRID2 (glutamate ionotropic receptor delta type subunit 2)

GO term: cerebellar granular layer development
The process whose specific outcome is the progression of the cerebellar granule layer over time, from its formation to the mature structure. The granular layer is the innermost layer of the cerebellar cortex. This layer contains densely packed small neurons, mostly granule cells. Some Golgi cells are found at the outer border. Granule neurons send parallel fibers to the upper molecular layer, where they synapse with Purkinje cell dendrites. Mossy fibers from the pontine nuclei in the white matter synapse with granule cell axons, Golgi cell axons and unipolar brush interneuron axons at cerebellar glomeruli in the granule cell layer.
Identifier: GO:0021681
Parent terms: is a animal gross anatomical part developmental process; part of cerebellar cortex development
Child terms with annotated genes: cerebellar granular layer morphogenesis (5)
